GOBP_ENDOSOME_TO_PLASMA_MEMBRANE_PROTEIN_TRANSPORT
Mus musculus, MSigDB 2026.2.Mm, GO biological process

endosome to plasma membrane protein transport

Exact source: GO:0099638

Members (26):
- Grip2 (glutamate receptor interacting protein 2)
- Gripap1 (GRIP1 associated protein 1)
- Zdhhc2 (zinc finger, DHHC domain containing 2)
- Commd1 (COMM domain containing 1)
- Sorl1 (sortilin-related receptor, LDLR class A repeats-containing)
- Snx27 (sorting nexin family member 27)
- Myo5b (myosin VB)
- Akap5 (A kinase anchor protein 5)
- Grip1 (glutamate receptor interacting protein 1)
- Rab8a (RAB8A, member RAS oncogene family)
- Trarg1 (trafficking regulator of GLUT4 (SLC2A4) 1)
- Nsg1 (neuron specific gene family member 1)
- Washc1 (WASH complex subunit 1)
- Aldh7a1 (aldehyde dehydrogenase family 7, member A1)
- Lrrc7 (leucine rich repeat containing 7)
- Atp6ap1 (ATPase, H+ transporting, lysosomal accessory protein 1)
- Arhgap44 (Rho GTPase activating protein 44)
- Stx11 (syntaxin 11)
- Snap23 (synaptosomal-associated protein 23)
- Scrib (scribbled planar cell polarity)
- Mfsd8 (major facilitator superfamily domain containing 8)
- Vps35 (VPS35 retromer complex component)
- Rab7 (RAB7, member RAS oncogene family)
- Scarb2 (scavenger receptor class B, member 2)
- Vamp4 (vesicle-associated membrane protein 4)
- Rab11a (RAB11A, member RAS oncogene family)
